Gene set: PMC9528698-NIHMS1835045-supplement-Supp Table 20 5.xlsx-TTN control-Gene TTN
Species: Homo sapiens
Database: Enrichr library Rummagene kinases
Study: PMC9528698
Set type: gene sets mined from supplementary tables of open-access papers
Resource: https://rummagene.com/

Genes (185):
ABLIM1, ACSL1, ADAM23, AFF3, AKT3, ALDH6A1, ANKRD28, ANXA5, AOPEP, APBB2, ARGLU1, ARHGAP10, ARHGEF26, ARL15, ASAP1, ASAP2, ATOSA, ATP10A, ATP10D, ATP11B, ATP9A, BCL7A, BMP5, BNIP3L, CACUL1,
CARMIL1, CCND3, CDK11A, CDK11B, CEP104, CFH, CHST7, CLMN, CNKSR2, CNTRL, COL8A1, COLEC12, CPEB2, CRACD, CTDSPL, CTTNBP2, CYP4B1, DAPK1, DCAF6, DLD, DOCK5, DOCK9, DYNC2LI1, ECHDC2, EEF2K,
EFHD1, ENOX2, ERCC1, ERRFI1, FAM117B, FBXO42, FGD4, FMNL2, FNIP2, FOSB, FOXO1, FOXO3, GAB1, GPM6B, GPR39, GRAMD1C, HEG1, ICA1L, IL16, INSR, IQGAP1, IRS2, ITGB8, JUND, KALRN,
KANK1, KDM3A, KIF13B, KLF12, KLF2, KLF7, KLF8, KLHL24, KLHL29, LAMB1, LGR5, LIN7A, LRMDA, MAMDC2, MAP2, MAPK8, MED13L, MEOX1, MFAP5, MICAL2, MLF1, MTSS1, MTUS1, MYADM, MYO1D,
NCOA2, NDE1, NDUFAF6, NEDD4, NEK3, NEO1, NFATC2, NOX4, NPAS3, NPPB, NRXN3, OGFRL1, PCOLCE2, PCSK6, PDE3B, PDGFD, PDK3, PDZD2, PDZRN4, PHKA1, PI16, PIP4K2A, PLEKHH2, PLSCR4, PLXDC2,
PLXNA2, POC1B, PODN, PPM1B, PPP1CB, PRR16, PTPDC1, PTPN13, PTPN21, PTPN9, RAI2, RANBP17, RERE, RFTN2, RFX2, RGS11, RHOBTB3, RNF115, RNF217, ROR1, SAMHD1, SCP2, SESN1, SESN3, SHROOM3,
SKIL, SLC22A15, SLC35E3, SLC41A2, SORT1, SOS2, SPINK13, SPTAN1, SSX2IP, ST8SIA4, STK17B, SULF1, SVEP1, SYTL4, TBC1D17, TBC1D19, TBCK, TCP11L2, TIPE3, TMEM132C, TMEM71, TPD52L1, TRPC1, TSC22D1, TTC39C,
UACA, ULK1, USP53, USP54, UTRN, VWA8, WDFY2, WNK3, ZBTB16, ZFAND5
